Compound: Avapritinib
Species: Homo sapiens
Database: Probes & Drugs

Targets (5):
- ABCG2 (ATP binding cassette subfamily G member 2 (JR blood group)): biochemical pActivity 8.82
- KDR (kinase insert domain receptor): cellular pActivity 5.31
- KIT (KIT proto-oncogene, receptor tyrosine kinase): inhibitor; biochemical pActivity 7.14; cellular pActivity 7.16; drug target
- PDGFRA (platelet derived growth factor receptor alpha): inhibitor; biochemical pActivity 9.62; cellular pActivity 7.74
- PDGFRB (platelet derived growth factor receptor beta): cellular pActivity 7.66
